# SMAD1 18555785 CHIPSEQ MESC MOUSE

Organism: Mus musculus (genes given as human orthologs)
Source: ChEA3, literature ChIP-seq library
Content: genes bound by the factor in one published ChIP-seq study

Putative targets (508):
A3GALT2, ACP6, ACSL1, ACTR2, ACTRT3, ADAM23, ADAMTS14, ADGRE5, ADGRG5, ADIPOQ, ADNP, ADRB3, AEBP2, AGTRAP, ALDH1B1, ALG6, ALKBH4, ANKFN1, ANKRD34A, ANKRD35, ANKRD6, ANO10, ANP32A, AP3S1, APLN,
APOC1, APOE, ARHGEF18, ARHGEF2, ARL15, ARPP19, ARRDC2, ARSA, ASCC1, ASPSCR1, ATG4C, ATP11B, ATP1B1, ATP9A, B3GNT2, B3GNT7, BACH1, BARX2, BAX, BBS1, BCAS2, BCLAF1, BFSP2, BTBD9, BTN2A2,
CASQ2, CBFA2T2, CC2D1A, CCDC102A, CCDC124, CCDC87, CCNT2, CD2BP2, CD300E, CD38, CD68, CDC25C, CDC42EP3, CDKN1B, CDSN, CDT1, CEL, CELF3, CENPL, CERS6, CGNL1, CHD1, CHEK2, CHIC2, CHKA,
CHKB, CKAP4, CLCN6, CLDN1, CLDN3, CLDN4, CMKLR2, COBL, COL14A1, COX8A, CRIPTO, CRMP1, CSAD, CSNK1E, CSPG5, CSRP1, CTRL, DAPK3, DCUN1D3, DDC, DDIT4, DGKE, DIDO1, DLC1, DMTN,
DNA2, DNAJB3P, DNMT1, DOCK7, DOK4, DRC5, DSE, DUOXA1, DUS2, E2F2, EEF1B2, EEF2, EFHD1, EFNB3, EGR1, EHF, EIF4A1, EIF4A2, EIF4EBP1, ELAVL4, ENC1, ENDOG, ENPP3, EP400, EPS8,
ESRRB, ESYT1, F13B, F2R, F2RL1, F2RL2, FAM3D, FBLIM1, FBXL8, FBXL9P, FBXO15, FBXO5, FGF17, FGFR2, FHOD1, FKBP10, FKBP4, FNBP1, FREM2, FSCN1, FUBP3, FXYD6, G3BP2, GADD45G, GALK1,
GAN, GATA1, GCSH, GEMIN7, GJA1, GJC1, GLI2, GLOD5, GLS2, GLUD1, GMEB2, GNAS, GOT1L1, GPA33, GPR19, GPX4, GRHL3, GRM4, GSN, GTF2I, GTF3C3, GTF3C5, H1-1, H1-2, H1-3,
H1-5, H1-6, H2AC12, H2AC15, H2AC4, H2BC11, H2BC12, H2BC3, H3-3B, H3C1, H3C11, H3C3, H3C8, H4C12, H4C2, H4C3, H4C4, H4C6, H4C8, H4C9, HAP1, HAS2, HEXB, HNRNPAB, HNRNPR,
HOXB13, HPCA, HPGD, HRH2, HS6ST1, HSF4, HSP90AA1, HSP90AB1, HTR5A, ICAM1, ICAM4, ICAM5, ID3, IFITM1, IFITM2, IFITM5, IFNAR2, IL17RB, IL6ST, IMMP2L, INA, INO80, INSM1, ITFG2, ITGA9,
ITPKA, ITPRID1, JAM2, JARID2, KDM1A, KDM3B, KHDRBS1, KIAA1217, KIF21A, KIF5B, KIFC3, KIT, KLC4, KLF13, KLF2, KLF9, KLHDC3, KRTAP13-1, LBH, LCAT, LEF1, LEMD1, LEP, LIFR, LIME1,
LRP10, LRRC2, LRRC34, LRRC52, LRRN2, LYRM1, MACROH2A2, MAFG, MAP4K4, MAPK9, MB, MBD3, MBTPS2, MCL1, MCM3, MEA1, MED23, MEOX1, MICAL1, MIP, MKRN1, MLLT6, MMP20, MMP9, MNAT1,
MND1, MORC1, MPDU1, MREG, MRPL39, MRPL47, MRPL51, MRPL9, MS4A1, MSH6, MTDH, MTHFD1L, MTMR12, MYBL2, MYCN, MYL6B, NCOR1, NDUFAF1, NECTIN2, NFKBIA, NKX6-1, NMS, NODAL, NOL3, NONO,
NR5A2, NTN1, NUCKS1, NUDT4, NXPH3, OAZ3, ORC5, OSBPL10, OTX2, PAK4, PAQR7, PAQR8, PAWR, PAXIP1, PCYT2, PDGFC, PECAM1, PEX6, PHC1, PHF21A, PHOX2B, PIAS3, PIGB, PIGZ, PIK3R5,
PITPNM3, PKD2, PLEKHG4, PLEKHG6, PLSCR1, PML, POLR1F, POLR1H, PON2, PORCN, POU4F2, POU5F1, PPIA, PPM1F, PPP1R11, PPP1R21, PPP2R2D, PPP6C, PROM1, PRSS16, PSEN1, PSMB10, PSMB3, PSMD12, PSORS1C2,
PTCH1, PTCH2, PTCRA, PTMA, PUS1, PYCR1, RAB14, RAB25, RAB6B, RAPGEF1, RBBP5, RBM14, RBPJ, RBSN, RCC1, RCOR2, REEP3, REL, RHOF, RIC8B, RIF1, RMND5B, RNF166, ROCK2, RPGRIP1,
RPL41, RPL7L1, RPS6KC1, RRAGD, RRN3, RUNX1T1, RUVBL2, S1PR2, SALL4, SAMD7, SAT2, SCHIP1, SCN5A, SCYL1, SENP3, SETD1B, SGK1, SHANK3, SHE, SIRT7, SIX1, SLAIN2, SLC12A4, SLC15A1, SLC17A2,
SLC20A1, SLC25A16, SLC25A4, SLC25A45, SLC25A5, SLC2A1, SLC2A3, SLC31A2, SLC39A14, SLC41A3, SLC71A1, SLC7A7, SLC9A9, SMAD6, SMAD7, SOCS3, SOX2, SPAG6, SPATA4, SPATS1, SPC24, SPEN, SPP1, SRL, SSR2,
STMN1, STYXL2, SULF2, SYNCRIP, SYT9, TAF5, TBC1D13, TBC1D25, TBX3, TCEA1, TCF3, TCP11L2, TDH, TEAD1, TEC, THBS2, THTPA, TIGD2, TLNRD1, TMEFF1, TMEM108, TMEM131, TMEM154, TMEM270, TMEM37,
TMEM81, TNFSF12-TNFSF13, TOMM40, TOP3B, TPD52, TRH, TRIM28, TRIM38, TRIM47, TRIM60, TRIM71, TRIP12, TRNAU1AP, TSC1, TSPAN14, TSPYL1, TUBA1A, TUBA1C, TUBB2A, TWF2, TXNDC17, TXNIP, TXNL4A, UBA5, UBB,
UBE2Z, UBXN2A, ULK1, UNC13D, UNK, UPP1, UQCR11, USO1, UTF1, VNN3P, VPREB1, WASF2, WRAP53, XPNPEP2, XRCC1, YARS1, ZBED4, ZBTB37, ZBTB45, ZC3H11A, ZDHHC12, ZDHHC18, ZFHX2, ZFP1, ZFP36L1,
ZFP37, ZFP57, ZGPAT, ZIC3, ZMAT5, ZMIZ2, ZNF280B, ZNF638
